Organism: Dictyostelium discoideum
Source: Gene Ontology annotations
Aspect: molecular function
Evidence codes: IBA biological aspect of ancestor; IEA electronic annotation; IGI genetic interaction

Genes annotated directly (1):
- pyr56 (UMP synthase): enables, IGI with UniProtKB:P13298 PMID:2835631; IGI with UniProtKB:P13298 PMID:8500761; IEA; IBA

GO term: orotate phosphoribosyltransferase activity
Catalysis of the reaction: orotidine 5'-phosphate + diphosphate = orotate + 5-phospho-alpha-D-ribose 1-diphosphate.
Identifier: GO:0004588
Parent terms: is a pentosyltransferase activity
